Set: Human adenovirus 22 fiber protein (gene: L5)
Species: Homo sapiens
Database: Enrichr library Virus-Host PPI P-HIPSTer 2020
Set type: human proteins that interact, or are predicted to interact, with a virus or viral protein
Resource: http://phipster.org/

Genes (99):
- ILK (integrin linked kinase)
- DTX3 (deltex E3 ubiquitin ligase 3)
- VSIG4 (V-set and immunoglobulin domain containing 4)
- ASB15 (ankyrin repeat and SOCS box containing 15)
- NECTIN4 (nectin cell adhesion molecule 4)
- IGSF8 (immunoglobulin superfamily member 8)
- FANK1 (fibronectin type III and ankyrin repeat domains 1)
- ITGA4 (integrin subunit alpha 4)
- TANC2 (tetratricopeptide repeat, ankyrin repeat and coiled-coil containing 2)
- ANKRD60 (ankyrin repeat domain 60)
- ANK1 (ankyrin 1)
- ASB12 (ankyrin repeat and SOCS box containing 12)
- ANK3 (ankyrin 3)
- STAT3 (signal transducer and activator of transcription 3)
- ANKRD52 (ankyrin repeat domain 52)
- BRCA1 (BRCA1 DNA repair associated)
- ANKRD30B (ankyrin repeat domain 30B)
- NFKB1 (nuclear factor kappa B subunit 1)
- ACAP1 (ArfGAP with coiled-coil, ankyrin repeat and PH domains 1)
- BCAN (brevican)
- TNKS2 (tankyrase 2)
- SRPK2 (SRSF protein kinase 2)
- CD274 (CD274 molecule)
- RIPK4 (receptor interacting serine/threonine kinase 4)
- ARRB2 (arrestin beta 2)
- INVS (inversin)
- AGAP1 (ArfGAP with GTPase domain, ankyrin repeat and PH domain 1)
- ELAVL1 (ELAV like RNA binding protein 1)
- CSNK2A1 (casein kinase 2 alpha 1)
- VTCN1 (V-set domain containing T cell activation inhibitor 1)
- ASB11 (ankyrin repeat and SOCS box containing 11)
- ANKHD1 (ankyrin repeat and KH domain containing 1)
- ASB18 (ankyrin repeat and SOCS box containing 18)
- GRB2 (growth factor receptor bound protein 2)
- UBC (ubiquitin C)
- KIDINS220 (kinase D interacting substrate 220)
- ANKRD44 (ankyrin repeat domain 44)
- FEM1B (fem-1 homolog B)
- ANKRD49 (ankyrin repeat domain 49)
- YWHAZ (tyrosine 3-monooxygenase/tryptophan 5-monooxygenase activation protein zeta)
- UBD (ubiquitin like modifier D)
- ASB13 (ankyrin repeat and SOCS box containing 13)
- CD4 (CD4 molecule)
- STAT1 (signal transducer and activator of transcription 1)
- TNNI3K (TNNI3 interacting kinase)
- NFKBIA (NFKB inhibitor alpha)
- BAG3 (BAG cochaperone 3)
- RBL1 (RB transcriptional corepressor like 1)
- PFAS (phosphoribosylformylglycinamidine synthase)
- SFN (stratifin)
- ASB6 (ankyrin repeat and SOCS box containing 6)
- RBL2 (RB transcriptional corepressor like 2)
- HACE1 (HECT domain and ankyrin repeat containing E3 ubiquitin protein ligase 1)
- BARD1 (BRCA1 associated RING domain 1)
- YWHAB (tyrosine 3-monooxygenase/tryptophan 5-monooxygenase activation protein beta)
- YWHAQ (tyrosine 3-monooxygenase/tryptophan 5-monooxygenase activation protein theta)
- ANKRD13C (ankyrin repeat domain 13C)
- ASB5 (ankyrin repeat and SOCS box containing 5)
- ANKRD27 (ankyrin repeat domain 27)
- EHMT2 (euchromatic histone lysine methyltransferase 2)
- ESPN (espin)
- ASB10 (ankyrin repeat and SOCS box containing 10)
- NOTCH1 (notch receptor 1)
- ANKRD16 (ankyrin repeat domain 16)
- VCAM1 (vascular cell adhesion molecule 1)
- SRC (SRC proto-oncogene, non-receptor tyrosine kinase)
- MOG (myelin oligodendrocyte glycoprotein)
- RB1 (RB transcriptional corepressor 1)
- CLMP (CXADR like cell adhesion molecule)
- HAPLN4 (hyaluronan and proteoglycan link protein 4)
- CDKN2A (cyclin dependent kinase inhibitor 2A)
- CTNNB1 (catenin beta 1)
- FN1 (fibronectin 1)
- SLAMF7 (SLAM family member 7)
- ANKRD66 (ankyrin repeat domain 66)
- ANKK1 (ankyrin repeat and kinase domain containing 1)
- APP (amyloid beta precursor protein)
- ATM (ATM serine/threonine kinase)
- VSIG8 (V-set and immunoglobulin domain containing 8)
- ANKRD61 (ankyrin repeat domain 61)
- TNKS (tankyrase)
- ANKRD33B (ankyrin repeat domain 33B)
- NFKBIE (NFKB inhibitor epsilon)
- ANKRD28 (ankyrin repeat domain 28)
- YWHAH (tyrosine 3-monooxygenase/tryptophan 5-monooxygenase activation protein eta)
- ANK2 (ankyrin 2)
- YWHAE (tyrosine 3-monooxygenase/tryptophan 5-monooxygenase activation protein epsilon)
- ASB3 (ankyrin repeat and SOCS box containing 3)
- ANKS1A (ankyrin repeat and sterile alpha motif domain containing 1A)
- YWHAG (tyrosine 3-monooxygenase/tryptophan 5-monooxygenase activation protein gamma)
- ICOSLG (inducible T cell costimulator ligand)
- DIAPH1 (diaphanous related formin 1)
- ANKRD55 (ankyrin repeat domain 55)
- SMAD3 (SMAD family member 3)
- ANKRD37 (ankyrin repeat domain 37)
- USH1G (USH1 protein network component sans)
- CXADR (CXADR cell adhesion molecule)
- TRIM28 (tripartite motif containing 28)
- BTNL2 (butyrophilin like 2)
